# galactose catabolic process

Organism: Drosophila melanogaster
Source: Gene Ontology annotations
Aspect: biological process
Evidence codes: IBA biological aspect of ancestor; IEA electronic annotation

The chemical reactions and pathways resulting in the breakdown of galactose, the aldohexose galacto-hexose.

Genes annotated directly (3):
- Ect3 (Ectoderm-expressed 3): involved in, IBA
- Gal (beta galactosidase): involved in, IBA
- Gale (UDP-galactose 4'-epimerase): involved in, IEA

Further genes annotated to more specific terms (5):
CG32444 Galk Pgm1 Galt CG10467

Identifier: GO:0019388
Synonyms: galactose breakdown; galactose catabolism; galactose degradation
Parent terms: is a galactose metabolic process; is a hexose catabolic process
Child terms with annotated genes: beta-D-galactose catabolic process via UDP-galactose, Leloir pathway (6)
